# positive regulation of endoplasmic reticulum stress-induced intrinsic apoptotic signaling pathway

Organism: Homo sapiens
Source: Gene Ontology annotations
Aspect: biological process
Evidence codes: IBA biological aspect of ancestor; IDA direct assay; IEA electronic annotation; IMP mutant phenotype; ISS sequence or structural similarity; TAS traceable author statement

Any process that activates or increases the frequency, rate or extent of an endoplasmic reticulum stress-induced intrinsic apoptotic signaling pathway.

Genes annotated directly (9):
- BBC3 (BCL2 binding component 3): involved in, TAS PMID:22013210
- BCL2L11 (BCL2 like 11): involved in, TAS PMID:22013210
- BOK (BCL2 family apoptosis regulator BOK): involved in, ISS; IEA
- DDIT3 (DNA damage inducible transcript 3): involved in, IMP (occurs in neuron) PMID:22761832
- NCK1 (NCK adaptor protein 1): involved in, IDA PMID:14676213; IBA; IEA
- NCK2 (NCK adaptor protein 2): involved in, IBA; IEA
- PMAIP1 (phorbol-12-myristate-13-acetate-induced protein 1): involved in, TAS PMID:22013210
- RNF183 (ring finger protein 183): involved in, IMP PMID:29507230; IBA
- SIRT1 (sirtuin 1): involved in, IEA

Identifier: GO:1902237
Synonyms: positive regulation of apoptosis in response to ER stress; positive regulation of apoptosis triggered by ER stress; positive regulation of endoplasmic reticulum stress-induced apoptosis; positive regulation of ER stress-induced apoptosis; positive regulation of intrinsic apoptotic signaling pathway in response to endoplasmic reticulum stress; positive regulation of intrinsic apoptotic signaling pathway induced by endoplasmic reticulum stress
Parent terms: is a regulation of endoplasmic reticulum stress-induced intrinsic apoptotic signaling pathway; is a positive regulation of response to endoplasmic reticulum stress; is a positive regulation of intrinsic apoptotic signaling pathway
Regulates: positively regulates intrinsic apoptotic signaling pathway in response to endoplasmic reticulum stress
